Gene set: 15901920-Table7
Species: Homo sapiens
Database: Harmonizome dataset GeneSigDB Published Gene Signatures
Study: PMID:15901920
Link: http://genesigdb.org/genesigdb/signaturedetail.jsp?signatureId=15901920-Table7
Set type: PubMedID
Association: gene-PubMedID associations by PubMedID of publication reporting gene signature
Measurement: association by data aggregation

Genes (15):
- LHCGR (luteinizing hormone/choriogonadotropin receptor)
- CYP11A1 (cytochrome P450 family 11 subfamily A member 1)
- GSTA1 (glutathione S-transferase alpha 1)
- CPA1 (carboxypeptidase A1)
- LGALS3 (galectin 3)
- CSTB (cystatin B)
- PEBP1 (phosphatidylethanolamine binding protein 1)
- SLC2A4 (solute carrier family 2 member 4)
- CYP17A1 (cytochrome P450 family 17 subfamily A member 1)
- SCARB1 (scavenger receptor class B member 1)
- DHCR7 (7-dehydrocholesterol reductase)
- STAR (steroidogenic acute regulatory protein)
- NR0B1 (nuclear receptor subfamily 0 group B member 1)
- FDX1 (ferredoxin 1)
- XDH (xanthine dehydrogenase)
